Organism: Homo sapiens
Source: Harmonizome dataset DrugBank Drug Targets
Set type: drug
Association: protein-drug associations by manual literature curation
Measurement: association by literature curation

Genes (2):
- ATP4A (ATPase H+/K+ transporting subunit alpha)
- CYP2C19 (cytochrome P450 family 2 subfamily C member 19)

Set: Esomeprazole
A 5-methoxy-2-{[(4-methoxy-3,5-dimethylpyridin-2-yl)methyl]sulfinyl}-1H-benzimidazole that has S configuration at the sulfur atom. An inhibitor of gastric acid secretion, it is used (generally as its sodium or magnesium salt) for the treatment of gastro-oesophageal reflux disease, dyspepsia, peptic ulcer disease, and Zollinger-Ellison syndrome. (Chemical Entities of Biological Interest Ontology, CHEBI_50275)
Link: http://www.drugbank.ca/drugs/DB00736
